androgen metabolic process
Homo sapiens, Harmonizome dataset GO Biological Process Annotations 2015

The chemical reactions and pathways involving androgens, C19 steroid hormones that can stimulate the development of male sexual characteristics. (Gene Ontology, GO_0008209)

Link: http://amigo.geneontology.org/amigo/term/GO:0008209
Set type: biological process

Genes (31):
- PLEKHA1 (pleckstrin homology domain containing A1)
- STAR (steroidogenic acute regulatory protein)
- SCARB1 (scavenger receptor class B member 1)
- AKR1C3 (aldo-keto reductase family 1 member C3)
- SRD5A1 (steroid 5 alpha-reductase 1)
- HSD17B4 (hydroxysteroid 17-beta dehydrogenase 4)
- UGT2B7 (UDP glucuronosyltransferase family 2 member B7)
- DHRS9 (dehydrogenase/reductase 9)
- HSD17B8 (hydroxysteroid 17-beta dehydrogenase 8)
- SRD5A3 (steroid 5 alpha-reductase 3)
- HSD3B1 (hydroxy-delta-5-steroid dehydrogenase, 3 beta- and steroid delta-isomerase 1)
- MED1 (mediator complex subunit 1)
- CYP17A1 (cytochrome P450 family 17 subfamily A member 1)
- HSD17B6 (hydroxysteroid 17-beta dehydrogenase 6)
- PPARGC1A (PPARG coactivator 1 alpha)
- HSD3B2 (hydroxy-delta-5-steroid dehydrogenase, 3 beta- and steroid delta-isomerase 2)
- AKR1D1 (aldo-keto reductase family 1 member D1)
- CYP19A1 (cytochrome P450 family 19 subfamily A member 1)
- HSD17B3 (hydroxysteroid 17-beta dehydrogenase 3)
- SHH (sonic hedgehog signaling molecule)
- CYP11A1 (cytochrome P450 family 11 subfamily A member 1)
- TIPARP (TCDD inducible poly(ADP-ribose) polymerase)
- ESR1 (estrogen receptor 1)
- WNT4 (Wnt family member 4)
- HSD17B11 (hydroxysteroid 17-beta dehydrogenase 11)
- SRD5A2 (steroid 5 alpha-reductase 2)
- HSD17B1 (hydroxysteroid 17-beta dehydrogenase 1)
- ADM (adrenomedullin)
- AKR1C4 (aldo-keto reductase family 1 member C4)
- SGPL1 (sphingosine-1-phosphate lyase 1)
- CYP3A4 (cytochrome P450 family 3 subfamily A member 4)
